Diabetes mellitus
Homo sapiens, Enrichr library Jensen DISEASES

Set type: genes associated with a disease
Resource: http://diseases.jensenlab.org/

Genes (73):
- ABCC8 (ATP binding cassette subfamily C member 8)
- ADIPOQ (adiponectin, C1Q and collagen domain containing)
- ADRB3 (adrenoceptor beta 3)
- AGPAT2 (1-acylglycerol-3-phosphate O-acyltransferase 2)
- AKT2 (AKT serine/threonine kinase 2)
- ALMS1 (ALMS1 centrosome and basal body associated protein)
- ANGPTL8 (angiopoietin like 8)
- APPL1 (adaptor protein, phosphotyrosine interacting with PH domain and leucine zipper 1)
- BLK (BLK proto-oncogene, Src family tyrosine kinase)
- BSCL2 (BSCL2 lipid droplet biogenesis associated, seipin)
- CAPN10 (calpain 10)
- CAVIN1 (caveolae associated protein 1)
- CCR5 (C-C motif chemokine receptor 5)
- CD38 (CD38 molecule)
- CDKAL1 (CDKAL1 threonylcarbamoyladenosine tRNA methylthiotransferase)
- CEL (carboxyl ester lipase)
- CISD2 (CDGSH iron sulfur domain 2)
- CLEC16A (C-type lectin domain containing 16A)
- CLPS (colipase)
- CTLA4 (cytotoxic T-lymphocyte associated protein 4)
- DMXL2 (Dmx like 2)
- DNAJC3 (DnaJ heat shock protein family (Hsp40) member C3)
- DYRK1B (dual specificity tyrosine phosphorylation regulated kinase 1B)
- EIF2AK3 (eukaryotic translation initiation factor 2 alpha kinase 3)
- ENPP1 (ectonucleotide pyrophosphatase/phosphodiesterase 1)
- FOXP3 (forkhead box P3)
- GCGR (glucagon receptor)
- GCK (glucokinase)
- GSK3A (glycogen synthase kinase 3 alpha)
- GSK3B (glycogen synthase kinase 3 beta)
- GYS1 (glycogen synthase 1)
- HNF1A (HNF1 homeobox A)
- HNF1B (HNF1 homeobox B)
- HNF4A (hepatocyte nuclear factor 4 alpha)
- IER3IP1 (immediate early response 3 interacting protein 1)
- IFIH1 (interferon induced with helicase C domain 1)
- IL2RA (interleukin 2 receptor subunit alpha)
- INPPL1 (inositol polyphosphate phosphatase like 1)
- INS (insulin)
- INSR (insulin receptor)
- IRS1 (insulin receptor substrate 1)
- KCNJ11 (potassium inwardly rectifying channel subfamily J member 11)
- KCNQ1 (potassium voltage-gated channel subfamily Q member 1)
- KLF11 (KLF transcription factor 11)
- LEP (leptin)
- LIPE (lipase E, hormone sensitive type)
- MAPK8IP1 (mitogen-activated protein kinase 8 interacting protein 1)
- MCF2L2 (MCF.2 cell line derived transforming sequence-like 2)
- MT-ND1 (mitochondrially encoded NADH dehydrogenase 1)
- NEUROD1 (neuronal differentiation 1)
- PAX4 (paired box 4)
- PDX1 (pancreatic and duodenal homeobox 1)
- PPARG (peroxisome proliferator activated receptor gamma)
- PPP1R15B (protein phosphatase 1 regulatory subunit 15B)
- PPP1R3A (protein phosphatase 1 regulatory subunit 3A)
- PTF1A (pancreas associated transcription factor 1a)
- PTPN22 (protein tyrosine phosphatase non-receptor type 22)
- PTPRN (protein tyrosine phosphatase receptor type N)
- PTPRN2 (protein tyrosine phosphatase receptor type N2)
- RETN (resistin)
- RFX6 (regulatory factor X6)
- SH2B3 (SH2B adaptor protein 3)
- SLC16A11 (solute carrier family 16 member 11)
- SLC16A13 (solute carrier family 16 member 13)
- SLC2A4 (solute carrier family 2 member 4)
- SLC30A8 (solute carrier family 30 member 8)
- STAT3 (signal transducer and activator of transcription 3)
- TBC1D4 (TBC1 domain family member 4)
- TCF7L2 (transcription factor 7 like 2)
- TRMT10A (tRNA methyltransferase 10A)
- UCP1 (uncoupling protein 1)
- UCP3 (uncoupling protein 3)
- WFS1 (wolframin ER transmembrane glycoprotein)
